Set: exaggerated body bends WBPhenotype:0000664
Species: Caenorhabditis elegans
Database: WormEnrichr library Phenotypes WormBase 2018
Set type: genes associated with a phenotype

Genes (16):
- dyb-1 (Dystrobrevin-1)
- dyc-1 (Dystrophin-like protein 1)
- dys-1 (Dystrophin;Dystrophin-1)
- gpb-2 (Guanine nucleotide-binding protein subunit beta-2)
- ldb-1 (LIM domain-binding protein 1;LIM interaction domain-containing protein)
- lin-23 (F-box domain-containing protein;F-box/WD repeat-containing protein lin-23)
- mab-27
- mcm-4 (DNA replication licensing factor mcm-4)
- rax-3
- tba-9 (Tubulin alpha chain)
- tln-1 (FERM domain-containing protein;I/LWEQ domain-containing protein;Talin central domain-containing protein)
- unc-117
- unc-17 (Vesicular acetylcholine transporter unc-17)
- unc-25 (Glutamate decarboxylase;Glutamate decarboxylase 1)
- unc-70 (Spectrin beta chain)
- unc-77 (Sodium leak channel NALCN)
